# AIF1

Organism: Homo sapiens
Source: Harmonizome dataset Pathway Commons Protein-Protein Interactions
Set type: interacting protein
Association: protein-protein associations from low-throughput or high-throughput protein-protein interaction data
Measurement: association by data aggregation

allograft inflammatory factor 1. This gene is induced by cytokines and interferon. Its protein product is thought to be involved in negative regulation of growth of vascular smooth muscle cells, which contributes to the anti-inflammatory response to vessel wall trauma. Three transcript variants encoding different isoforms have been found for this gene. [provided by RefSeq, Sep 2008] (NCBI Entrez Gene Database, 199)

Genes (9):
- NDUFS1 (NADH:ubiquinone oxidoreductase core subunit S1)
- LCP1 (lymphocyte cytosolic protein 1)
- ACTA1 (actin alpha 1, skeletal muscle)
- HSFY2 (heat shock transcription factor Y-linked 2)
- PHB1 (prohibitin 1)
- PPM1A (protein phosphatase, Mg2+/Mn2+ dependent 1A)
- E2F7 (E2F transcription factor 7)
- UBC (ubiquitin C)
- RABEP1 (rabaptin, RAB GTPase binding effector protein 1)

Link: http://www.ncbi.nlm.nih.gov/gene/199
